# decreased size of the multiciliated cell

Organism: Xenopus laevis
Source: Xenbase phenotype annotations

An abnormal reduction in the size of the multiciliated cell.

Genes whose perturbation gives this phenotype (2):
- dsp.L (desmoplakin L homeolog): morpholino injection PMID:30935896
- dsp.S (desmoplakin S homeolog): morpholino injection PMID:30935896

Identifier: XPO:0128903
Synonyms: abnormally small multiciliated cell
